Organism: Homo sapiens
Source: Harmonizome dataset DisGeNET Gene-Phenotype Associations
Set type: phenotype
Association: gene-phenotype associations curated from genetic association studies
Measurement: genetic association by data aggregation from genome-wide association and other genetic association studies

Genes (38):
ZBTB20 MAN1B1 BPTF XYLT1 SMC3 NIPBL GNAS CDH23 IGF1 ARMC5 DYRK1B PCNT POGZ GHR KMT2A IGF1R LAS1L IGFALS SLC7A7 RAD21 FMR1 PSMD12 ARL14EP RNPC3 SMC1A
USP8 PHF6 HDAC8 PDE11A EP300 ALMS1 PRKAR1A CREBBP SETD5 ADNP INPP5E AKT2 TTC8

Set: Truncal Obesity
Obesity located preferentially in the trunk of the body as opposed to the extremities. (Human Phenotype Ontology, HP_0001956)
Link: https://www.disgenet.org/browser/0/1/0/C4551560
